Organism: Homo sapiens
Source: Rat Genome Database disease ontology annotations
Evidence codes: EXP inferred from experiment; IAGP association of genotype and phenotype; IDA direct assay; IEP expression pattern; IMP mutant phenotype; ISO sequence orthology

Genes annotated directly (9):
- CCL2 (C-C motif chemokine ligand 2): ISO PMID:19401162
- HMOX1 (heme oxygenase 1): IDA PMID:14657544; ISO PMID:19686725 | treatment, IMP PMID:21654696
- PLAT (plasminogen activator, tissue type): EXP from CTD PMID:19057314
- RYR1 (ryanodine receptor 1): IAGP PMID:21503806
- S100A1 (S100 calcium binding protein A1): EXP from CTD PMID:12186470
- S100A4 (S100 calcium binding protein A4): EXP from CTD PMID:12186470
- S100A6 (S100 calcium binding protein A6): EXP from CTD PMID:12186470
- S100B (S100 calcium binding protein B): EXP from CTD PMID:12186470
- TNC (tenascin C): IEP PMID:19589197

Disease: intracranial vasospasm
Constriction of arteries in the SKULL due to sudden, sharp, and often persistent smooth muscle contraction in blood vessels. Intracranial vasospasm results in reduced vessel lumen caliber, restricted blood flow to the brain, and BRAIN ISCHEMIA that may lead to hypoxic-ischemic brain injury (HYPOXIA-ISCHEMIA, BRAIN).
Identifier: DOID:13100
Synonyms: cerebral angiospasm; cerebral angiospasms; Cerebral Artery Spasm; Cerebral Artery Spasms; Cerebral Vasospasm; Cerebral Vasospasms
Parent terms: is a cerebrovascular disease
